Disease: Conotruncal Cardiac Defects
Species: Rattus norvegicus
Database: Rat Genome Database disease ontology annotations
Identifier: DOID:9007617
Synonyms: CONOTRUNCAL DEFECT; conotruncal heart defect; conotruncal heart malformations; CTHM; NKX2-6-RELATED DISORDER; Truncus arteriosus communis
Parent terms: is a congenital heart disease; is a double outlet right ventricle; is a Persistent Truncus Arteriosus
Evidence codes: ISO sequence orthology

Genes annotated directly (10):
- Gata4 (GATA binding protein 4): ISO from ClinVar
- Nkx2-5 (NK2 homeobox 5): ISO from OMIM; ISO from ClinVar PMID:10587520
- Nkx2-6 (NK2 homeobox 6): ISO from OMIM; ISO from ClinVar PMID:25741868
- Gata6 (GATA binding protein 6): ISO from OMIM; ISO from ClinVar PMID:19666519
- Tbl1xr1 (TBL1X/Y related 1): ISO from ClinVar
- Tbx2 (T-box transcription factor 2): susceptibility, ISO PMID:30262811
- Add1 (adducin 1): ISO PMID:16100725
- Tbx1 (T-box transcription factor 1): ISO from OMIM; ISO from ClinVar PMID:17576681
- Supt16h (SPT16 homolog, facilitates chromatin remodeling subunit): ISO from ClinVar
- Foxh1 (forkhead box H1): ISO from ClinVar PMID:32003456; ISO PMID:32003456

Shown not to apply (1):
- Mthfr (methylenetetrahydrofolate reductase): no association, ISO PMID:12705333
